Organism: Gallus gallus
Source: Gene Ontology annotations
Aspect: molecular function
Further genes annotated only to more specific terms: 371
Evidence codes: IBA biological aspect of ancestor; IEA electronic annotation

Genes annotated directly: enables, IEA (7):
BRCA2 C1QTNF1 CDKN1B FBXO5 SOST SPRY2 WWP2

Genes annotated directly: enables, IBA (5):
- NLRC5 (NLR family CARD domain containing 5)
- NLRX1 (NLR family member X1)
- SLC4A1AP (solute carrier family 4 member 1 adaptor protein)
- LOC101748650 (protein SOGA2-like)
- THRSP (thyroid hormone responsive)

GO term: molecular function inhibitor activity
A molecular function regulator that inhibits or decreases the activity of its target via non-covalent binding that does not result in covalent modification to the target.
Identifier: GO:0140678
Parent terms: is a molecular function regulator activity
Child terms with annotated genes: enzyme inhibitor activity (307); signaling receptor inhibitor activity (16); ATPase inhibitor activity (5); transcription regulator inhibitor activity (25); receptor ligand inhibitor activity (9); transporter inhibitor activity (25)
